regulation of oxidative phosphorylation (GO:0002082)
Mus musculus, miEAA, GO Annotations indirect mature

microRNAs (29):
mmu-let-7b-5p, mmu-let-7c-5p, mmu-miR-122-5p, mmu-miR-124-3p, mmu-miR-149-5p, mmu-miR-15a-5p, mmu-miR-181a-5p, mmu-miR-181b-5p, mmu-miR-1952, mmu-miR-1b-5p, mmu-miR-24-3p, mmu-miR-26a-5p, mmu-miR-324-3p, mmu-miR-34b-5p, mmu-miR-421-5p, mmu-miR-425-5p, mmu-miR-449a-5p, mmu-miR-451a, mmu-miR-466b-3p, mmu-miR-466c-3p, mmu-miR-466f-3p, mmu-miR-466m-3p, mmu-miR-466o-3p, mmu-miR-466p-3p, mmu-miR-541-5p,
mmu-miR-677-5p, mmu-miR-709, mmu-miR-7b-5p, mmu-miR-9-5p
